Organism: Homo sapiens
Source: Enrichr library Rare Diseases AutoRIF Gene Lists
Set type: genes associated with a disease
Resource: https://amp.pharm.mssm.edu/geneshot/

Genes (23):
- RELN (reelin)
- HLA-B (major histocompatibility complex, class I, B)
- AGT (angiotensinogen)
- SRM (spermidine synthase)
- NOG (noggin)
- ACE (angiotensin I converting enzyme)
- HLA-A (major histocompatibility complex, class I, A)
- MYB (MYB proto-oncogene, transcription factor)
- MZF1 (myeloid zinc finger 1)
- COL1A1 (collagen type I alpha 1 chain)
- HLA-C (major histocompatibility complex, class I, C)
- GDF6 (growth differentiation factor 6)
- TGFB1 (transforming growth factor beta 1)
- BMP4 (bone morphogenetic protein 4)
- BMP2 (bone morphogenetic protein 2)
- SMAD1 (SMAD family member 1)
- SERPINF1 (serpin family F member 1)
- SP1 (Sp1 transcription factor)
- COL1A2 (collagen type I alpha 2 chain)
- FGF2 (fibroblast growth factor 2)
- VCP (valosin containing protein)
- PIP (prolactin induced protein)
- FES (FES proto-oncogene, tyrosine kinase)

Set: Otosclerosis familial
